GO term: cytoskeletal motor activity
Species: Dictyostelium discoideum
Database: Gene Ontology annotations
Description: Generation of force resulting in movement, for example along a microfilament or microtubule, or in torque resulting in membrane scission or rotation of a flagellum. The energy required is obtained either from the hydrolysis of a nucleoside triphosphate or by an electrochemical proton gradient (proton-motive force).
Identifier: GO:0003774
Parent terms: is a molecular_function
Child terms with annotated genes: microfilament motor activity (15); microtubule motor activity (15)
Aspect: molecular function
Evidence codes: IDA direct assay; IEA electronic annotation

Genes annotated directly (1):
- mhcA (myosin II heavy chain): enables, IDA PMID:15910751; IEA

Genes annotated directly: enables, IEA (13):
DDB_G0268062, myoA, myoB, myoC, myoD, myoE, myoF, myoG, myoH, myoI, myoJ, myoK, myoM

Further genes annotated to more specific terms (17):
kif4 kif3 kif2 mlcE kif11 kif7 kif12 mlkA kif13 kif9 kif10 kif6 kif1 kif5 dicA dhcA kif8
